site of polarized growth
Drosophila melanogaster, Gene Ontology annotations

Any part of a cell where non-isotropic growth takes place.

Identifier: GO:0030427
Parent terms: is a cellular anatomical structure
Child terms with annotated genes: growth cone (35)
Aspect: cellular component
Evidence codes: IBA biological aspect of ancestor

Genes annotated directly (3):
- Cortactin (cortactin): is active in, IBA
- CG6891 (uncharacterized protein): is active in, IBA
- Abp1 (Actin binding protein 1): is active in, IBA

Further genes annotated to more specific terms (34):
- pod1 (pod1 coronin)
- psidin (phagocyte signaling impaired)
- robo1 (roundabout 1)
- Rtnl1 (Reticulon-like1)
- Fas2 (Fasciclin 2)
- CLIP-190 (Cytoplasmic linker protein 190)
- Trim9 (Tripartite motif containing 9)
- trio (trio)
- Exo84 (Exocyst 84)
- kra (krasavietz)
- InR (Insulin-like receptor)
- Pak (p21-activated kinase)
- gek (genghis khan)
- chb (chromosome bows)
- CG33111 (uncharacterized protein)
- Lamp1 (Lamp1)
- fra (frazzled)
- shot (short stop)
- jar (jaguar)
- fne (found in neurons)
- Cdk5alpha (Cdk5 activator-like protein)
- dock (dreadlocks)
- erm (earmuff)
- NetB (Netrin-B)
- Lis-1 (Lissencephaly-1)
- NetA (Netrin-A)
- Cdc42 (Cell division cycle 42)
- drl (derailed)
- gogo (golden goal)
- Con (Connectin)
- Sec8 (Secretory 8)
- Eb1 (Eb1)
- Itpr (Inositol 1,4,5,-trisphosphate receptor)
- DAAM (Dishevelled Associated Activator of Morphogenesis)
